# cerebellar Purkinje cell layer morphogenesis

Organism: Homo sapiens
Source: Gene Ontology annotations
Aspect: biological process
Evidence codes: IMP mutant phenotype

The process in which the anatomical structure of the cerebellar Purkinje cell layer is generated and organized. The Purkinje cell layer lies just underneath the molecular layer of the cerebellar cortex. It contains the neuronal cell bodies of the Purkinje cells that are arranged side by side in a single layer. Candelabrum interneurons are vertically oriented between the Purkinje cells. Purkinje neurons are inhibitory and provide the output of the cerebellar cortex through axons that project into the white matter. Extensive dendritic trees from the Purkinje cells extend upward in a single plane into the molecular layer where they synapse with parallel fibers of granule cells.

Genes annotated directly (1):
- COQ8B (coenzyme Q8B): involved in, IMP PMID:27499294

Further genes annotated to more specific terms (9):
AGTPBP1, ATP7A, CEND1, DLL1, FAIM2, FOXP2, KIF14, LHX1, WHRN

Identifier: GO:0021692
Parent terms: is a anatomical structure morphogenesis; part of cerebellar Purkinje cell layer development; part of cerebellar cortex morphogenesis
Child terms with annotated genes: cerebellar Purkinje cell layer structural organization (2); cerebellar Purkinje cell layer formation (7)
